Organism: Homo sapiens
Source: Harmonizome dataset COSMIC Cell Line Gene CNV Profiles
Set type: cell line
Association: gene-cell line associations by copy number variation of gene across cell lines
Measurement: copy number variation by microarray

High copy number (77):
LOC283914 SCRIB EPPK1 NRBP2 DPPA2P3 MIR937 PUF60 ZNF252P-AS1 RPL8 ZNF16 SLC33A2 ZNF7 LOC647323 ZNF34 ARHGAP39 COMMD5 LRRC24 MIR661 ZNF252P PPP1R16A RECQL4 ZNF250 LRRC14 C8orf82 GPT
ZNF251 TMED10P1 ZNF517 ADCK5 SLC39A4 CPSF1 PARP10 PLEC SCRT1 FBXL6 TONSL CATSPERQ SLC52A2 MIR1234 KIFC2 FOXH1 MIR939 VPS28 ZFTRAF1 SLC45A4 DENND3 AGO2 PTK2 EFR3A OC90
MIR5194 ASAP1-IT1 ASAP1 CYRIB ADCY8 GSDMC CCDC26 SNORA25 LOC100130700 LOC146481 C8orf33 DGAT1 SPATC1 CYC1 GPAA1 MAF1 BOP1 MROH1 EXOSC4 OPLAH HSF1 SHARPIN GRINA WDR97 MIR1208
MIR1207 PVT1

Low copy number (2):
- ANXA2P3 (annexin A2 pseudogene 3)
- GRIA3 (glutamate ionotropic receptor AMPA type subunit 3)

Gene set: HCC1937
